Organism: Mus musculus
Source: miEAA, miRPathDB GO Molecular function mature

microRNAs (12):
- mmu-miR-3079-5p
- mmu-miR-130b-3p
- mmu-miR-34b-3p
- mmu-miR-7650-3p
- mmu-miR-466o-5p
- mmu-miR-301a-3p
- mmu-miR-1224-5p
- mmu-miR-130a-3p
- mmu-miR-1904
- mmu-miR-466b-5p
- mmu-miR-466c-5p
- mmu-miR-1191b-3p

microRNA set: cytoskeletal protein binding
